GO term: hydrolase activity, acting on carbon-nitrogen (but not peptide) bonds, in linear amidines
Species: Mus musculus
Database: Gene Ontology annotations
Description: Catalysis of the hydrolysis of any non-peptide carbon-nitrogen bond in a linear amidine, a compound of the form R-C(=NH)-NH2.
Identifier: GO:0016813
Parent terms: is a hydrolase activity, acting on carbon-nitrogen (but not peptide) bonds
Child terms with annotated genes: allantoicase activity (1); arginase activity (3); protein-arginine deiminase activity (4); dimethylargininase activity (1); guanidinobutyrase activity (1); guanidinopropionase activity (1)
Aspect: molecular function
Evidence codes: IEA electronic annotation

Genes annotated directly (2):
- Arg1 (arginase, liver): enables, IEA
- Arg2 (arginase type II): enables, IEA

Further genes annotated to more specific terms (7):
- Agmat (agmatinase)
- Padi1 (peptidyl arginine deiminase, type I)
- Padi4 (peptidyl arginine deiminase, type IV)
- Allc (allantoicase)
- Padi2 (peptidyl arginine deiminase, type II)
- Padi3 (peptidyl arginine deiminase, type III)
- Ddah1 (dimethylarginine dimethylaminohydrolase 1)
